# normal DNA/DNA annealing activity

Organism: Schizosaccharomyces pombe
Source: PomBase single-locus phenotype annotations

A molecular function phenotype in which the observed rate of a DNA/DNA annealing activity is normal (i.e. indistinguishable from wild type).

Genes whose perturbation gives this phenotype (1):
- pfh1 (DNA repair and recombination protein): pfh1-L430P (amino_acid_mutation, Not assayed or wild type, gel electrophoresis) PMID:30053106; pfh1-L430A (amino_acid_mutation, Not assayed or wild type, gel electrophoresis) PMID:30053106; pfh1-KA (amino_acid_mutation, Not assayed or wild type, gel electrophoresis) PMID:30053106

Identifier: FYPO:0004787
Parent terms: is a normal catalytic activity; is a binding phenotype
